# DMRTC2 (DMRT like family C2)

Organism: Homo sapiens
Source: ChEA3 tissue library, pancreas
Content: genes co-expressed with the factor in samples of this tissue

Co-expressed genes (300):
ZNF646P1 RP11-104C4.2 AC008072.1 USP17L23 RP11-432M8.5 CT476828.21 CT476828.5 GALR1 FAM90A2P RP11-402K9.1 RP11-169L17.3 SFTPB SLCO1A2 AKR1B15 FGF13 PATE4 HLA-L ERVW-1 RP11-9J18.1 CCDC125 USP6 CYB5R5 SLC6A10P RP11-726G1.1 GOLGA8R
IGFL4 KIAA2012 APOL4 SLC22A25 ANTXRL USP17L2 OR7E94P DLGAP2 ABCD1P2 AL023806.1 ROCK1P1 KLRD1 NTRK3 PPP1R26P2 GADL1 CDH8 ZNF670-ZNF695 SLC14A2 PRR20A PRR20B PRR20D PRR20E TTC34 SHISA9 KLF8
DUX4L34 RP11-822E23.6 CECR7 CPN2 RP11-12A20.6 CYP4A11 SPATA31E1 SPATA31E2P DNAH11 NEGR1 CCDC144NL GRIN2B OR9G3P ZKSCAN3 EPS15P1 CYB5R4 RGR OR10U1P POU2AF1 CAPS2 SLC29A4P2 LMAN1L TPH2 ABCA9 CFAP92
ANKRD20A19P ZNF200 GOLGA6L22 SULT1C5P ZAN KYNU CH507-254M2.6 FOXD4L5 ALG11 PRR20C TBC1D29P AC136616.1 CLUHP11 STK33 COL20A1 CHP2 OR11A1 TUBB8 RARRES2P7 MYORG TBC1D3P5 KCNB1 RP5-1000K24.2 KCNV1 USP17L15
TEX9 TOGARAM2 SLC27A5 INO80C TTC24 SPATA31B1P BPIFA3 REXO1L6P SHC4 CT476828.20 RP11-455G16.1 MGAT4C AC105342.1 ACSM5P1 MYCLP2 SUCLG2P4 RP5-1063M23.3 DNM1P34 USP17L7 ABCB10P1 CTCFL ZC3H11D B4GALNT2 RP13-580B18.2 SPATA31A3
HTRA4 CMSS1 SLC2A5 FAM166AP6 DNM1P51 LECT2 ADH4 PCDHA4 RPL3L SIGLEC8 KATNAL2 LINC00680 TPCN2 AZGP1P1 PCSK5 BX004987.1 WTIP NPAP1P4 LPA HNRNPA1P54 DNAAF4 GOLGA2P11 KCNT1 RDH16 WDR89
DUX4L45 RP11-114H7.2 FPGT-TNNI3K SPATA31D2P ZNF519 GOLGA8F RP11-395L14.13 UTS2B ZNF562 TBC1D28 UBQLN3 NUP210P1 NOBOX C12orf60 RP11-548K12.5 MPP4 RP11-332P22.2 C16orf78 CICP11 MYH13 FAM169BP CYP2E1 FAM47DP REXO1L1P HELB
OPN1MW3 ABCC11 C4BPB SLC7A15P AC008132.13 NOS2P3 GJA8 RP11-10O17.1 HERC2P4 TCP10L3 MTRFR ACSM2A SIGLEC21P KCNA1 RP11-452D2.2 ZIC4 SPATA31A1 PRAMENP OLA1P3 MED15P7 OTOG OR4A21P TUBB8P5 DYNAP LILRB5
MCF2L2 AC009299.4 MTND2P20 PRDM13 PRDM7 RP11-124L9.2 MTCO1P9 LRTM2 ANKLE1 MED9 EFCAB12 TEKTL1 BAGE2 MYO5BP3 RP11-486O13.3 RP11-231I13.2 PES1P1 TTC7B MOXD2P ZNF470 SHANK1 CHAT DNAJB8 POLR1HASP MRPS5
TMC2 CASP10 RP11-536C10.21 RP11-74M13.4 C12orf76 PLA2G2F FRMPD2 OR2T27 SERPINA13P SPATA31D5P RP11-307A17.2 KLHL33 TAF1L PDZD9 CLUHP5 BPIFB4 OR14C36 ABCA6 GLIPR1L2 KIR3DX1 RP11-989E6.11 SIGLEC29P KLK3 SMAD2 CACNB4
PLA2G4D CFAP69 MROH4P OTOL1 FP325317.1 CSPG4P12 IRX6 TLR12P MTO1 SPATA31D3 SMG1P7 ZNF788P KLK2 SNRPCP18 LRRTM4 C2CD3 SPMIP8 ST8SIA5 RP11-21C4.5 KRT71 ABCA13 CICP8 RBM22P6 ROPN1 PATE2
ACBD7 SALL1P1 PRAMEF25 NXF4 CYP4A22 DRC11L ACTRT1 SPATA31D1 CKBP1 PPIP5K2 SPATA31A7 AGBL1 VNN3P RP13-150K15.1 CLN5 KRT42P PCARE CETN1 KIN CTD-2535P7.2 BCRP3 ACE3P LINC02898 RP11-638I8.1 PARP15
